Organism: Homo sapiens
Source: MSigDB 2026.2.Hs, Human Phenotype Ontology

Members (114):
PRPH2, ASPA, PEPD, SPATA7, RNU4-2, DNA2, CDH2, GABRA1, ATP5F1B, MT-TK, IARS1, ZNF408, TMEM163, RPS6KC1, ZNF462, OCRL, AASS, TANGO2, PDP1, CABP4, FLVCR1, PRKAR1A, PLCB4, ALMS1, COG1,
TRAIP, RRAS2, ERMARD, GJA1, PTBP1, ACTB, TPP2, AMT, SOX3, B4GALT7, EIF4A2, NFE2L2, NDP, ATR, RPE65, DHTKD1, NUP85, SNF8, RNU5B-1, DHRS3, FZD4, NARS2, KDM2B, CDC6, PLK4,
OTX2, CEP295, CTNNB1, SGSM3, PPP2R3C, ZRSR2, PCNT, SF3B2, KCNK3, RAI1, CEP63, RNF168, TSPAN12, DOLK, FTCD, ABCA2, MCM4, NOTCH3, CPAP, CENPE, NSMCE2, SOX9, ALB, DOT1L, EYA1,
GTF2H4, ACAD8, TOP3A, SEC61A1, POLR1A, MAP1B, CENATAC, ABCC8, WDR26, PTPMT1, LRRC7, NIN, PTF1A, KCNJ11, ADNP, POLRMT, ELFN1, ALDH4A1, GNB2, DBR1, TCF12, RBBP8, LCA5, PHKB, PPP2R5C,
TBX2, KCNJ13, PLP1, SIX1, RCC1, CEP152, NONO, AP3B1, NSMCE3, TBX4, LRP5, LRAT, CTSK, ATRIP

Set: HP_MILD_GLOBAL_DEVELOPMENTAL_DELAY
Mild global developmental delay. A mild delay in the achievement of motor or mental milestones in the domains of development of a child. [https://orcid.org/0000-0002-6410-0882]
Exact source: HP:0011342
